Disease: mitochondrial complex V (ATP synthase) deficiency nuclear type 4A
Species: Caenorhabditis elegans
Database: Alliance of Genome Resources disease annotations
Description: A mitochondrial complex V (ATP synthase) deficiency nuclear type 4 characterized by infantile onset of poor feeding and failure to thrive that may resolve spontaneously or progress to include developmental delay with impaired intellectual development and movement abnormalities that has material basis in autosomal dominant inheritance.
Identifier: DOID:0070461
Synonyms: MC5DN4A
Parent terms: is a autosomal dominant disease; is a mitochondrial complex V (ATP synthase) deficiency nuclear type 4
Evidence codes: IEA electronic annotation

Associated genes (1):
- atp-1 (ATP synthase subunit alpha, mitochondrial): implicated via orthology, IEA based on ATP5F1A (Hsa)
